TG(20:2n6/22:5(7Z,10Z,13Z,16Z,19Z)/o-18:0)
Homo sapiens, Harmonizome dataset HMDB Metabolites of Enzymes

Link: http://www.hmdb.ca/metabolites/HMDB53627
Set type: metabolite
Association: protein-metabolite associations by manual literature curation
Measurement: association by literature curation

Genes (34):
APOC3, APOA1, APOE, MOGAT1, MTTP, MOGAT2, CES1, CPT2, CD36, SLC27A1, PNPLA4, MGLL, APOA4, PNLIPRP1, MOGAT3, PNPLA3, DGAT2, P4HB, LIPC, PNLIPRP2, LIPF, CPT1B, LIPA, CETP, PLB1,
LPL, LIPG, CEL, CPT1A, PNLIP, LIPE, APOA5, APOB, DGAT1
